Organism: Homo sapiens
Source: Harmonizome dataset PID Pathways
Set type: pathway
Association: protein-pathway associations from curated pathways
Measurement: association by literature curation

Genes (47):
AKT1, ARRB2, CREBBP, CSNK1A1, CSNK1D, CSNK1G1, CSNK1G2, CSNK1G3, FBXW11, FOXA2, GLI1, GLI2, GLI3, GNAI1, GNAI2, GNAI3, GNAO1, GNAZ, GNB1, GNG2, GSK3B, HDAC1, HDAC2, IFT172, IFT88,
KIF3A, LGALS3, MAP2K1, MTSS1, PIAS1, PRKACA, PRKCD, PTCH1, RAB23, RBBP4, RBBP7, SAP18, SAP30, SHH, SIN3A, SIN3B, SMO, SPOP, SSPOP, STK36, SUFU, XPO1

Gene list: Hedgehog signaling events mediated by Gli proteins
Link: http://public.ndexbio.org/#/network/153b6970-6193-11e5-8ac5-06603eb7f303
